Ski complex
Sus scrofa, Gene Ontology annotations

A protein complex that regulates RNA degradation by the exosome complex. In Saccharomyces the complex has a heterotetrameric stoichiometry consisting of one copy each of Ski2p and Ski3 and two copies of Ski8p.

Identifier: GO:0055087
Parent terms: is a protein-containing complex; part of cytoplasm
Aspect: cellular component
Evidence codes: IBA biological aspect of ancestor; IEA electronic annotation

Genes annotated directly (3):
- LOC110258617: part of, IEA; IBA
- SKIC2 (SKI2 subunit of superkiller complex): part of, IBA
- SKIC3 (SKI3 subunit of superkiller complex): part of, IEA; IBA
